Relations of Homo sapiens TCHHL1 in curated interaction databases, through Pathway Commons

TCHHL1 interacts with NHERF2 (BioGRID) [PMID 33961781]; PBRM1 (BioGRID) [PMID 22939629]; PFN3 (BioGRID) [PMID 33961781]; PPP4C (BioGRID) [PMID 33961781]; RAF1 (BioGRID) [PMID 36244648].